Organism: Homo sapiens
Source: Harmonizome dataset Pathway Commons Protein-Protein Interactions
Set type: interacting protein
Association: protein-protein associations from low-throughput or high-throughput protein-protein interaction data
Measurement: association by data aggregation

Genes (29):
CASK, MPP2, NOS3, GUCY1A2, HSP90AA1, NOS2, SLC20A1, PIP4K2B, MPP7, SNTB2, CALM1, LIN7A, PALS2, APP, MPDZ, AKT1, PATJ, STUB1, PRKG2, CADM1, UBC, AGAP1, NOS1, SRC, EPB41L2,
PALS1, DLG1, PRKG1, PXDC1

Gene list: GUCY1B3
guanylate cyclase 1, soluble, beta 3. This gene encodes the beta subunit of the soluble guanylate cyclase (sGC), which catalyzes the conversion of GTP (guanosine triphosphate) to cGMP (cyclic guanosine monophosphate). The encoded protein contains an HNOX domain, which serves as a receptor for ligands such as nitric oxide, oxygen and nitrovasodilator drugs. Alternative splicing results in multiple transcript variants. [provided by RefSeq, May 2014] (NCBI Entrez Gene Database, 2983)
Link: http://www.ncbi.nlm.nih.gov/gene/2983
